Organism: Homo sapiens
Source: miEAA, GO Annotations indirect mature

microRNAs (39):
hsa-miR-150-5p, hsa-miR-186-3p, hsa-miR-186-5p, hsa-miR-18a-3p, hsa-miR-1913, hsa-miR-193b-5p, hsa-miR-197-3p, hsa-miR-1976, hsa-miR-3170, hsa-miR-3187-3p, hsa-miR-3201, hsa-miR-320b, hsa-miR-324-3p, hsa-miR-335-5p, hsa-miR-3675-5p, hsa-miR-4279, hsa-miR-4435, hsa-miR-4641, hsa-miR-4701-5p, hsa-miR-4716-5p, hsa-miR-4722-3p, hsa-miR-4740-3p, hsa-miR-4755-3p, hsa-miR-4781-3p, hsa-miR-4791,
hsa-miR-498-5p, hsa-miR-5001-3p, hsa-miR-548s, hsa-miR-549a-3p, hsa-miR-588, hsa-miR-6727-3p, hsa-miR-6747-3p, hsa-miR-6778-3p, hsa-miR-6787-3p, hsa-miR-6791-3p, hsa-miR-6829-3p, hsa-miR-6836-3p, hsa-miR-6855-5p, hsa-miR-6890-5p

microRNA set: deoxyribonuclease II activity (GO:0004531)
